Premature delivery because of cervical insufficiency or membrane fragility
Homo sapiens, Human Phenotype Ontology gene annotations

Identifier: HP:0005267
Parent terms: is a Premature birth

Genes with this phenotype in their diseases (3):
- ZMPSTE24 (zinc metallopeptidase STE24): Restrictive dermopathy (ORPHA:1662, very frequent)
- LMNA (lamin A/C): Restrictive dermopathy (ORPHA:1662, very frequent)
- COL3A1 (collagen type III alpha 1 chain): autosomal dominant Ehlers-Danlos syndrome, vascular type (OMIM:130050); Vascular Ehlers-Danlos syndrome (ORPHA:286, occasional)
